Organism: Homo sapiens
Source: ChIP-Atlas target genes
Method: ChIP-seq peaks within 1 kb of the transcription start site, averaged over public experiments; at most 1,000 genes are listed

Genes ranked by mean peak score (1000):
UBE2I, SNX8, FLOT1, ZC3H10, B3GALT4, AMDHD2, KRABD2, CD68, H1-2, NRAS, VEZF1, MAZ, NFKBIE, H3C15, H3C14, H2AC19, H2AC18, PRRT2, H2BC5, H1-4, AKAP8, SUMF2, FAM131A, PHF1, H2BC11,
H2AC11, H4C3, SCRIB, H4C12, H3C3, SACK1E, SNAPC5, HNRNPF, POLG2, POFUT4, ATP6V1F, H3C2, CUL7, PEX39, EPN1, H2BC21, H2AC20, RHOT2, DYRK1B, H4C15, H4C14, H4C11, UBE2V1, C18orf32, H2AC21,
ATAT1, RAD23A, SIRT7, PYGO2, LOC101928120, NDST2, ROGDI, INPP5E, ABTB1, H2AC16, H1-5, VPS28, RPS19, MRPL24, H3C13, H2BC18, UFSP1, CCDC85B, GPX1, THOC6, HCFC1R1, H4C1, H3C1, ARFGAP2, MMP24OS,
MMP24-AS1-EDEM2, MT2A, BAZ2A, PLEKHG4, H2BC17, H2AC17, GCN1, C19orf53, WDR74, SLC38A2, PRTN3, POU2F3, ATP5F1E, RILP, BOLA3, IMPDH2, VWA7, PRKAG1, H4C8, GPN2, MRPL12, HMCES, H1-3, SELENOH, H3C8,
H3C7, CCDC34, UNC5B, GTF2IRD2B, TMEM223, KRT8, MYG1, SIRT4, GRAMD2A, H4C5, JMJD8, UBE2N, H2BC12, H2AC12, SYCE2, NOLC1, SECISBP2, DNAJB14, WDR90, STX5, SCAMP3, PNMA1, MRI1, EDC4, SNAP29,
PI4KA, DNAJC9, H4C2, SLC35E1, CFDP1, SYNRG, RBM4, CISD3, H2BC9, NME3, H2BC14, H2AC14, NAPRT, POLR2J3, IFFO1, H2BC4, H2AC6, XRN1, NFKB2, ZNF34, C12orf57, MSH4, PNPLA6, CCDC138, PUSL1,
ACAP3, SIPA1, PMF1-BGLAP, PMF1, KIF27, ZFAND4, PIP4K2B, RIT1, USP21, ITGB1BP2, SLC35A5, ATG3, GGA2, ZNF513, H2BC8, H2AC8, ECI1, MAD1L1, ELK1, FDX2, IDNK, UCKL1, RNF169, H4C9, RABGAP1,
JMJD7-PLA2G4B, JMJD7, PPP2R3A, H4C4, ZBTB4, POLR2A, DVL2, OSMR, HSD17B8, TARBP1, HSD3B7, SLC25A10, GCAT, PACS1, TSFM, SLC39A13, RCE1, IBA57, PAIP1, ETV6, JPT2, ATXN7L2, MCCD1, H2BC13, H2AC13,
POLDIP3, RIN1, ETS1, GMPPB, PSMG1, PPOX, XRRA1, SPCS2, PLPP5, YY1, SRRT, H2AC4, ARHGEF5, DIDO1, DDAH2, TBK1, ZFP69, LRRC37A3, LRRN4CL, ALDOC, COX20, SPSB3, SRRM2, ZBTB35, RTN4RL2,
CHEK1, ZBTB26, CHMP2A, DECR2, ANXA2R, S100A13, CUL9, CHTOP, TMEM185B, TRIM44, GLIS1, RNF225, KLHL11, C5orf24, TECPR2, CINP, SRCAP, LOC730183, TLCD1, ABT1, RPS15A, NAT10, ANKRD36C, RNF19A, BICD2,
COQ7, NDUFS3, KBTBD4, TARS1, MARCHF6, VPS9D1, CD2BP2, STXBP3, VARS2, EXOSC6, TUSC2, RRP36, PPP1R3F, EIF4A1, NGRN, INTS15, PRRC2A, LCMT2, MAPDA, AMACR, MSTO1, RPL37, SETD5, DHRS11, MORC3,
MTF1, NUDT17, TMEM230, B3GAT3, PPIA, KNTC1, CXorf38, MICU2, ATAD3A, POMZP3, CYBC1, POLE4, PITPNM2, CELSR3, ALDOA, HSPA8, DTNB, MRPL48, RIMOC1, TTC21B, TAF1B, DRC8, DHPS, PDCD6, NADK2,
SYNM, SEC16A, SAMD1, C9orf163, WDR13, TACC1, VPS4A, CELF1, TMEM168, UBXN8, METTL25B, ISG20L2, SLC50A1, UBALD2, SMDT1, ACAP2, NELFB, SSNA1, ANAPC2, ZNF35, SLC33A2, ANTKMT, ACIN1, SCO2, ANP32B,
SLC35E2B, RCOR3, FKBP9, BRIX1, CDH24, TSC1, H3C10, GFI1B, FBXO4, RPS14, KSR1, BASP1, PHF19, CALR, TNIP2, TRIM37, IRF9, CNTRL, C5, NAGLU, USE1, TAF1D, LENG9, BKGD, AGBL2,
TMEM267, LRRC24, ZC3H6, OTULIN, PPIL1, MSL2, LMNB1, EHMT1, NOP2, UNKL, RAPH1, TUBGCP6, FEZ2, WARS2, TPBGL, SUB1, PPIC, ZNF581, SLC36A4, GET4, CSE1L, QSOX2, NREP, DCPS, SGSM3,
RARS1, ARHGEF17, ZNF384, PAIP2, MTCH2, TENT4A, ZNF653, SRSF11, MORF4L2, CNBP, UBQLN1, RGL2, CCNT1, BACC1, APEX2, SRSF3, HGS, HEXIM2, ARL16, TMEM132A, TTC9C, TMEM18, RPRD2, HNRNPUL2, ARMC5,
HES6, SPOUT1, DUSP12, SPACA9, AK8, ABHD15, UBR7, GON7, THUMPD3, ZER1, MTMR12, MRPL53, CCDC24, PSMB8, PRKRIP1, JMJD1C, MADD, FNTB, CPA4, PLOD2, GABARAP, BBS1, OLFM1, NECAB3, LIX1L,
TRIP13, BRD9, ALG13, TBC1D13, H3C4, CA5B, MCRIP1, GNL3L, FLOT2, SRA1, SPRED2, FGFR4, TEX22, PCBD2, WDR70, POC1A, MRPS28, HSPA6, TEDC2, BAG2, ARHGEF1, RASA1, GANAB, SYT7, ZNF341,
GDF5, CXorf58, CEP250, ADARB1, GBA1, PREX1, POLD2, SPIN1, PSMC3, ADK, PWP2, LOC102724159, MOV10, ATP5MC2, GLUL, ARAF, RRN3, E2F6, DHX36, DUSP5, ADNP, GABPB2, ELMO3, EGLN1, DYNC2I2,
FYRD1, PPP1R11, MARVELD2, MXD1, NTMT1, FAIM, CNOT12, EIF2S3, CIPC, NAXE, GTPBP6, ITM2C, ARHGAP29, DPH7, OXCT1, SUSD1, LIN7C, NFYC, NAP1L4, ADAT1, TAF4, NUF2, DPP3, DENND4B, ACOT9,
TM2D3, RMDN1, DNAJB4, SFT2D3, POFUT1, PLAGL2, FUT4, SIX5, PHF8, CCT5, ATPSCKMT, NOTCH2, SLC26A6, SF3B4, HDAC7, TBCD, BEGAIN, THEM4, SNRNP200, NOL7, C5orf34, AXL, STX16, NNMT, MTF2,
EIF4G2, USP9X, PGBD2, MED10, THAP12, GVQW3, ELAPOR2, TM7SF2, TARS3, YWHAB, NOXA1, HGSNAT, CDK5RAP2, B4GALT2, ARL8B, VIM, TTC33, TMEM138, RPAP3, DRAM1, CYB561A3, ANKRD33B, USP31, RGPD8, RGPD5,
KIF21A, RAD52, ITGB5, CCAR2, DAP, PDXDC1, NPM3, CS, PLLP, BUD13, GSN, CAMSAP2, SPAG7, PTPN14, POGLUT3, SLC25A28, SHROOM1, PRAF2, ENTREP3, RNF13, RBM12, CPNE1, PRKACA, GFER, DOCK9,
TMEM9B, PRDM11, SMN2, SMN1, SLC25A45, PPP4R3A, CEP295, XXYLT1, C1orf226, H2BC7, H2AC7, TOE1, SRSF4, MUTYH, SOWAHC, SEPTIN10, CD320, NR1D2, NKIRAS1, IPO4, SLC9A8, NR4A1, CTR9, INPP5K, NDRG1,
ZNF862, PARVA, PODXL, PCBP4, VPS26C, SMG5, RAB5B, INKA2, GTF2H4, PDP1, H3-3A, SLC35A3, RABGEF1, NCOA5, GUK1, XIAP, BCAR3, PDXK, CHAMP1, ATP13A1, STOM, RCCD1, BLOC1S1, PICALM, ARL2BP,
NIFK, MRPL3, ERCC1, WDR6, TRMT10C, TRIB1, SDHAF2, MTMR9, CPSF7, TSKU, NOMO2, GXYLT1, CDK16, ZSCAN31, UBAC1, TRUB2, SCFD1, HNRNPH1, DPY19L4, COQ4, KLC2, MXRA7, TOPORS, TZMP1, CLCC1,
TRIM65, PCCB, GCLM, CCDC80, ARL2, UBAP2L, NME1-NME2, NME1, LTAP1, IVD, ADSS1, TMBIM6, STAG1, CEP126, ATF3, NCBP3, GRAMD1B, DCXR, PRC1, NAA60, AGO3, POLA1, GEMIN4, ZNF76, C8orf82,
ATR, ARPC3, IFT38, BBLN, TTI2, TIGD3, SOX15, PDF, SH3BGRL3, RETREG1, MVB12A, LOC100287896, LIPT2, RIPK1, RALGDS, PLEKHA1, MRPS14, FAM53B, RAB33B, NARF, CRTC2, HLCS, ANKRD36, SNAI1, MLX,
LIMS1, CHST7, ZC3H8, THAP3, TAF10, SRD5A1, SLC25A16, KTI12, YAP1, PRDX4, POLB, TRIM35, PTK2B, NDUFS6, CDK9, SKP2, LMBRD2, LDHA, DCLRE1B, BCOR, AP4B1, BIRC3, ZNF774, GPR37, CHD1,
PRRT1B, FBXW2, LRCH3, DDX41, WDR27, RICTOR, PSMD14, MSLN, KDM5C, GPR137, C6orf120, ZDHHC12, MTMR10, COA6, AMOTL2, ZXDC, DNAJB12, CD55, TXNRD3, KPNA4, ARNT, ARL6IP1, FBRS, PRDM10, MAN2C1,
MED14, MDK, GFM1, VHL, TFRC, EPC1, SH3GLB2, HP1BP3, TOMM40, RABEP2, NOMO3, MFN2, LPIN1, E2F3, ZNF326, SSH3, NR1H3, MRPL40, HIRA, GSK3B, ACP2, USP19, NDUFB2, BMS1, AMH,
NFX1, GOLGA1, PTGER4, HNRNPA3, CUTC, COX15, CHD2, TOPBP1, TF, ROPN1L, PTPA, ITFG2, ERI1, CRAT, RAB5A, EFHB, DPP7, ZNF670, UTP23, TOR2A, PDE8A, DDX59, ATP6V0C, APOE, AGAP11,
ZNF239, RBM4B, COTL1, ARHGEF35, ABCD3, ZNF181, PKD1, INTS4, DDX20, ZNF335, RWDD3, RNF220, FBXW5, C8G, STEAP3, SRSF6, SDHAF1, SBF2, RNF135, SRP68, SPPL2A, SNRPG, TP53BP2, NUP133, FN3K,
TACO1, SNX19, ODF2, LAMP1, TMEM222, TAOK2, F8A3, F8A2, F8A1, CIZ1, ZNF487, TREX1, MED17, ICE1, EIF2D, ZNRF2, TULP3, TSSC4, SLC35F5, KDM1A, CTNNB1, AHCTF1, SMC1A, RIBC1, DOP1B,
C6orf136, ZNF497, UHMK1, TUT7, HECTD2, WDR45, NCOA4, GCFC2, DNAJC21, TEAD1, POM121C, USP47, TOR4A, FAM89B, ARHGEF11, GSTO2, ZBTB37, PCBP2, EBP, RANBP9, POC5, OTUD7B, SREK1, PSMC5, HTATSF1,
FTSJ3, CARNMT1, RMDN2, RARG, RAB10, PHKA2, HPS5, GTF2H1, FRMD3, DR1, DNAJC11, AP3S2, TMEM9, PCIF1, FAM156B, FAM156A, CSTF3, CHMP7, LANCL2, HAGH, FAHD1, SURF6, CPLANE1, TXN2, MBTPS2,
BCL7B, ADPRHL1, ZNF408, TMBIM4, RBM10, NDUFB11, ARHGAP1, ZBTB45, PRSS27, PPP4R3B, SACK1D, DONSON, YEATS4, TIMM17B, PQBP1, ROCK2, ENO1, BLM, UBE2E2, PSMD5, LUC7L3, CYP1B1, MTIF2, GATD3B, GATD3,
DTWD2, ACOT7, STYX, EVA1C, ZNF622, SHLD2, IQGAP1, GLUD1, SFXN4, PDCL3, NOTCH1, NNT, KRTCAP3, INTS7, DTL, ZNF672, UBE2Z, PRKAA1, ITSN2, ABCF3, SDE2, WDR4, NME2, ZNF41, KRAS,
ISCA1, HMBS, GTPBP8, FADS2, SMCO4, NUP160, CNPY2, CEP63, ANAPC13, SLC20A1, SLC16A6, CYB561D1, CCNL1, ARSG, TYMP, CHSY1, ATAD2B, TUBGCP3, TCFL5, MORF4L1, GRK6, FBXO22, CREBZF, ZCWPW2, VPS26A,
GAB2, AZI2, ZFYVE21, XRCC3, SLC44A4, SAPCD2, PURB, GTF3C4, DDX31, ACACA, APEH, FASN, BECN1, PARP2, FNTA, FAM149B1, ECD, CPSF1, ZC2HC1C, ENDOG, CLTC, CLK2, ACYP1, TPK1, YWHAQ

Factor: WDR33 (WD repeat domain 33)
